increased skeletal muscle size
Mus musculus (genes given as human orthologs), Harmonizome dataset MPO Gene-Phenotype Associations

greater than average dimensions of one or more of the muscles of the skeleton (Mammalian Phenotype Ontology, MP_0003398)

Link: http://www.informatics.jax.org/searches/Phat.cgi?id=MP:0003398
Set type: phenotype
Association: gene-phenotype associations from phenotyping studies of knockout mice
Measurement: association by various assays depending on phenotype

Genes (10):
- INHBB (inhibin subunit beta B)
- TRIM55 (tripartite motif containing 55)
- TRDN (triadin)
- SGCG (sarcoglycan gamma)
- SELENON (selenoprotein N)
- MSTN (myostatin)
- DMD (dystrophin)
- TCF15 (transcription factor 15)
- INHBA (inhibin subunit beta A)
- HSPG2 (heparan sulfate proteoglycan 2)
